# negative regulation of translation in response to oxidative stress

Organism: Mus musculus
Source: Gene Ontology annotations
Aspect: biological process
Evidence codes: ISO sequence orthology

Any process that stops, prevents, or reduces the frequency, rate or extent of translation as a result of oxidative stress, a state often resulting from exposure to high levels of reactive oxygen species, e.g. superoxide anions, hydrogen peroxide (H2O2), and hydroxyl radicals.

Genes annotated directly (1):
- Pml (promyelocytic leukemia): involved in, ISO

Identifier: GO:0032938
Parent terms: is a negative regulation of translational initiation in response to stress; is a regulation of translation in response to oxidative stress; is a regulation of translational initiation in response to stress
